Organism: Gallus gallus
Source: Gene Ontology annotations
Aspect: biological process
Evidence codes: IEA electronic annotation

Genes annotated directly (1):
- SSB (Sjogren syndrome antigen B): involved in, IEA

GO term: nuclear histone mRNA catabolic process
The chemical reactions and pathways resulting in the breakdown of histone messenger RNA (mRNA) within the nucleus.
Identifier: GO:0071045
Parent terms: is a histone mRNA catabolic process
